# positive regulation of extracellular matrix disassembly (GO:0090091)

Organism: Mus musculus
Source: miEAA, GO Annotations indirect mature

microRNAs (36):
mmu-miR-9-5p, mmu-miR-1192, mmu-miR-466i-5p, mmu-miR-377-3p, mmu-miR-3473a, mmu-miR-199a-5p, mmu-miR-340-5p, mmu-miR-31-5p, mmu-miR-142a-3p, mmu-miR-2136, mmu-miR-466d-5p, mmu-miR-190a-5p, mmu-miR-200a-3p, mmu-miR-466k, mmu-miR-181b-5p, mmu-miR-714, mmu-miR-145a-5p, mmu-miR-146a-5p, mmu-miR-141-3p, mmu-miR-98-5p, mmu-miR-23b-3p, mmu-miR-741-3p, mmu-miR-495-3p, mmu-miR-23a-3p, mmu-miR-205-5p,
mmu-miR-677-5p, mmu-miR-185-5p, mmu-miR-675-3p, mmu-miR-882, mmu-let-7i-5p, mmu-miR-181a-5p, mmu-miR-466l-5p, mmu-miR-335-3p, mmu-miR-410-5p, mmu-miR-223-3p, mmu-miR-19b-3p
